Organism: Mus musculus
Source: Gene Ontology annotations
Aspect: cellular component
Evidence codes: IEA electronic annotation; ISO sequence orthology; ISS sequence or structural similarity

Genes annotated directly (7):
- Osbp (oxysterol binding protein): is active in, ISO
- Vapa (vesicle-associated membrane protein, associated protein A): is active in, IEA; ISO
- Osbpl10 (oxysterol binding protein-like 10): is active in, IEA; ISO | located in, ISS; IEA; ISO
- Vapb (vesicle-associated membrane protein, associated protein B and C): is active in, ISO
- Cert1 (ceramide transporter 1): is active in, ISO
- Osbpl9 (oxysterol binding protein-like 9): is active in, ISO | located in, ISS; IEA; ISO
- Osbpl11 (oxysterol binding protein-like 11): is active in, ISO | located in, IEA

GO term: endoplasmic reticulum-trans-Golgi network membrane contact site
An organelle membrane contact site between the endoplasmic reticulum (ER) membrane and the trans-Golgi network (TGN) membrane.
Identifier: GO:0160258
Parent terms: is a organelle membrane contact site
